# trans-synaptic signaling, modulating synaptic transmission

Organism: Homo sapiens
Source: Gene Ontology annotations
Aspect: biological process
Evidence codes: IBA biological aspect of ancestor; IEA electronic annotation

Cell-cell signaling between presynapse and postsynapse, across the synaptic cleft, that modulates the synaptic transmission properties of the synapse.

Genes annotated directly: involved in, IBA (6):
C1QL3, CBLN3, C1QL1, C1QTNF3, C1QL4, C1QL2

Genes annotated directly: involved in, IBA; IEA (4):
IGSF21, CBLN4, CBLN1, CBLN2

Further genes annotated to more specific terms (11):
PLAT, BDNF, GRID2, NRXN1, GUCY1A1, EFNB3, CNR2, GRID1, NRXN3, NTRK2, F2R

Identifier: GO:0099550
Parent terms: is a modulation of chemical synaptic transmission; is a trans-synaptic signaling
Child terms with annotated genes: trans-synaptic signaling by BDNF, modulating synaptic transmission (3); trans-synaptic signaling by lipid, modulating synaptic transmission (2); trans-synaptic signaling by soluble gas, modulating synaptic transmission (1); trans-synaptic signaling by trans-synaptic complex, modulating synaptic transmission (9)
